ICX5608823
Homo sapiens, Probes & Drugs

Targets (4):
- CHRM1 (cholinergic receptor muscarinic 1): biochemical pActivity 6.7
- SLC6A2 (solute carrier family 6 member 2): biochemical pActivity 6.44
- SLC6A3 (solute carrier family 6 member 3): biochemical pActivity 7.78
- SLC6A4 (solute carrier family 6 member 4): biochemical pActivity 5.96
